Disease: encephalopathy due to defective mitochondrial and peroxisomal fission 1
Species: Saccharomyces cerevisiae S288C
Database: Alliance of Genome Resources disease annotations
Description: A syndrome that has material basis in heterozygous mutation in the DNM1L gene, and is characterized by delayed psychomotor development and has symptom hypotonia that may lead to death in childhood.
Identifier: DOID:0070347
Synonyms: DNM1L-RELATED MITOCHONDRIAL DISORDERS; EMPF; EMPF1; ENCEPHALOPATHY, LETHAL, DUE TO DEFECTIVE MITOCHONDRIAL PEROXISOMAL FISSION 1; lethal encephalopathy due to defective mitochondrial and peroxisomal fission; lethal encephalopathy due to defective mitochondrial and peroxisomal fission 1
Parent terms: is a syndrome; is a Encephalopathy due to Defective Mitochondrial and Peroxisomal Fission
Evidence codes: IEA electronic annotation; IMP mutant phenotype; ISS sequence or structural similarity

Associated genes (2):
- VPS1 (dynamin-like GTPase VPS1): implicated via orthology, IEA based on Drp1 (Dme)
- DNM1 (dynamin-related GTPase DNM1): implicated, IMP PMID:39859560; ISS based on DNM1L (Hsa) PMID:27328748; ISS based on DNM1L (Hsa) PMID:39859560 | implicated via orthology, IEA based on DNM1L (Hsa), Drp1 (Dme)
